Compound: Neostigmine methyl sulfate
Species: Homo sapiens
Database: DSigDB
Evidence: approved drug, ChEMBL activity

Targets (1):
- NFE2L2 (NFE2 like bZIP transcription factor 2): Potency 6513.1 nM
